cholesterol catabolic process
Mus musculus, Gene Ontology annotations

The chemical reactions and pathways resulting in the breakdown of cholesterol, cholest-5-en-3 beta-ol, the principal sterol of vertebrates and the precursor of many steroids, including bile acids and steroid hormones.

Identifier: GO:0006707
Synonyms: cholesterol breakdown; cholesterol catabolism; cholesterol degradation
Parent terms: is a cholesterol metabolic process; is a sterol catabolic process; is a alcohol catabolic process
Aspect: biological process
Evidence codes: IBA biological aspect of ancestor; IDA direct assay; IEA electronic annotation; IMP mutant phenotype; ISO sequence orthology; ISS sequence or structural similarity

Genes annotated directly (8):
- Akr1d1 (aldo-keto reductase family 1, member D1): involved in, IEA; ISO
- Apoe (apolipoprotein E): acts upstream of or within, IMP PMID:9826706
- Cyp27a1 (cytochrome P450, family 27, subfamily a, polypeptide 1): involved in, ISS; IEA; ISO
- Cyp39a1 (cytochrome P450, family 39, subfamily a, polypeptide 1): acts upstream of or within, IDA PMID:10748047 | involved in, IEA
- Cyp46a1 (cytochrome P450, family 46, subfamily a, polypeptide 1): involved in, IDA PMID:10377398; IDA (occurs in membrane raft; occurs in astrocyte; negatively regulates protein localization to membrane raft; causally upstream of L-glutamate import across plasma membrane) PMID:20193040; IEA; ISS; 2 more
- Cyp7a1 (cytochrome P450, family 7, subfamily a, polypeptide 1): acts upstream of or within, IDA PMID:11279518; IDA PMID:15845870 | involved in, IEA; ISS; ISO
- Hsd3b7 (hydroxy-delta-5-steroid dehydrogenase, 3 beta- and steroid delta-isomerase 7): involved in, ISO
- Scarb1 (scavenger receptor class B, member 1): acts upstream of or within, IMP PMID:10559220; IDA PMID:11278646
